# Papilloma

Organism: Homo sapiens
Source: Enrichr library DisGeNET
Set type: genes associated with a disease
Resource: https://www.disgenet.org

Genes (203):
SH3GL2, AMH, APOBEC3G, ERCC5, IFNB1, TYR, NOLC1, ARHGAP24, CD24, CCL22, CDKN2A, NELFCD, UBE2E3, ERCC2, OR2AG1, NANOG, IGFBP3, EBP, RASA1, SDHD, ARSF, ABCC8, HMGA1, TM7SF2, GPR55,
TP73, RASSF1, CD69, GSTO1, THBS1, GSTM1, MIB1, DEFB106B, TTR, CDC25A, CDKN1A, CHUK, MGMT, ESR1, KRT1, SPRR1A, RAC1, CDKN3, SEC23B, MMP9, ILF2, CDKN2B, CAV1, PGF, PLAT,
IGF1, RBL2, BCL2, SULT2A1, AURKA, S100B, ERCC4, TRIM32, HRAS, PRKG1, SLC12A9, CPVL, SDC1, LINC01194, PDLIM5, MSMB, PTGS2, KIT, GABRP, ZAP70, IFNA5, EGF, XYLT2, POU4F1, NCOA4,
TMPRSS13, MUC1, PKD1, KCNA3, KRT20, TP53, PRKN, CD28, SNORA73A, CCL20, EPHB2, INTS2, NQO1, DCN, PORCN, PIK3CG, TGFA, VEGFA, FHIT, SRSF1, PRKAR1A, MMP1, AKT1, MST1, PXN,
MLH1, SDHB, MKI67, MT-CO2, MPP2, ODC1, DEK, POU4F2, E2F1, IL7R, CD226, FBXO4, PIK3CB, S100A1, RARB, NOTCH1, KRT5, FANCC, MICE, CLIC4, IL1A, OTX2, PDXP, PEG3, STAT3,
PIK3CA, MAPK1, CDK4, CCND1, FOXP3, ABCC11, KRT15, ERBB2, TRPM3, GLB1, TXN, SMARCB1, LMLN, TERT, RB1, RBM45, MTHFR, HOXD13, PIK3CD, DDB2, PLA2G4A, PSME3, PTEN, CBLL2, APOBEC3A,
EGFR, TMEM132D, ABCB6, KLLN, PEA15, ERCC3, NRAS, EDIL3, MUL1, SERPINB2, VHLL, CD274, CD34, CLU, APOE, PPARG, UBE2B, UBE3A, CCL17, FGFR3, SCRIB, ISG20, BCKDHB, FGF10, PDLIM7,
DEFB106A, MYC, IFNA1, AR, TCHP, IL2RA, S100A8, SDHC, XPA, ERBB3, CCL18, PTGES, IFNG, TGFB1, SOD2, KRT14, PSMD4, XPC, RAB3GAP1, IFNA13, HLA-DRB1, TSC2, NTRK1, MST1R, MDM2,
HBE1, FGF3, CD19
